Gene set: interleukin-13 receptor complex
Species: Homo sapiens
Database: Enrichr library Jensen COMPARTMENTS
Set type: proteins located in a subcellular compartment
Resource: http://compartments.jensenlab.org/

Genes (34):
BSG CHI3L1 CLCA1 EPHA2 GCH1 HCK IL13 IL13RA1 IL13RA2 IL2RA IL2RG IL4 IL4R IRS1 IRS2 JAK2 JAK3 MAP2K3 MAP2K6 MS4A2 MUC5AC NLRC4 NPHS1 NPHS2 PLXNC1
RASGRF1 RASGRP4 SEMA6A SEMA7A STAT6 TBX21 TGFB1I1 TLR2 TYK2
